Relations of Homo sapiens FBXL7 in MSigDB transcription factor motif sets, through Pathway Commons

FBXL7 has its expression controlled by GATA1.